Relations of Homo sapiens ABCA1 in curated interaction databases, through Pathway Commons

ABCA1 interacts with ABCA12 (IntAct) [PMID 23931754]; AOX1 (BioGRID/HPRD) [PMID 12054535]; APOA1 (IntAct/BioGRID/HPRD) [PMID 12084722, 27017521, 30458687]; ARHGEF11 (IntAct/HPRD) [PMID 16192269, 16192272]; ARHGEF12 (IntAct/HPRD) [PMID 16192269, 16192274]; ATF1 (BioGRID) [PMID 25192599]; ATXN10 (BioGRID) [PMID 16498633]; CANX (IntAct/DIP) [PMID 25170080]; CD81 (IntAct) [PMID 32900848]; CDC42 (IntAct/BioGRID) [PMID 16443932]; COPS2 (BioGRID) [PMID 19268428, 27017521]; COPS5 (BioGRID) [PMID 19268428]; CSNK2A1 (HPRD) [PMID 15218032]; CSNK2A2 (BioGRID/HPRD) [PMID 15218032]; CSNK2B (HPRD) [PMID 15218032]; DISC1 (IntAct) [PMID 31413325]; DLG2 (IntAct/HPRD) [PMID 16192269, 16192276]; DLG3 (IntAct/HPRD) [PMID 16192269, 16192271]; DLG5 (HPRD) [PMID 16192281]; DMD (IntAct/DIP) [PMID 25170080]; DTNB (IntAct) [PMID 16192269]; EGFR (BioGRID) [PMID 28065597]; ERBIN (BioGRID) [PMID 15123239]; FADD (BioGRID/HPRD) [PMID 12235128]; FLNA (IntAct/DIP) [PMID 25170080].
ABCA1 interacts with FLOT1 (IntAct/BioGRID) [PMID 15469992]; FUS (BioGRID) [PMID 25192599]; GOPC (HPRD) [PMID 16192284]; HGS (BioGRID) [PMID 21520210]; IKBKG (IntAct/BioGRID) [PMID 21988832]; IMMP1L (IntAct/BioGRID) [PMID 31617661]; KIF11 (IntAct/DIP) [PMID 25170080]; LIMK1 (HPRD) [PMID 16192283]; LIN7A (HPRD) [PMID 16192278]; LIN7B (IntAct) [PMID 16192269]; LIN7C (HPRD) [PMID 16192275]; LMO7 (HPRD) [PMID 16192285]; LNX1 (BioGRID) [PMID 22889411]; MPDZ (IntAct/HPRD) [PMID 16192269]; MYC (IntAct/BioGRID) [PMID 21150319, 35013218]; NR1H2 (IntAct/BioGRID) [PMID 20951680, 23931754, 25838426]; PALS2 (HPRD) [PMID 16192290]; PDLIM3 (HPRD) [PMID 16192291]; PDLIM4 (HPRD) [PMID 16192286]; PDZK1 (HPRD) [PMID 16192282]; PLTP (HPRD) [PMID 14559902]; PRKACA (HPRD) [PMID 12196520]; PRKN (BioGRID) [PMID 35509820]; PRPF8 (BioGRID) [PMID 12054535]; RAPGEF6 (HPRD) [PMID 16192288].
ABCA1 interacts with RELA (BioGRID) [PMID 25331947]; RIMS2 (HPRD) [PMID 16192289]; SDHB (BioGRID/HPRD) [PMID 12054535]; SHANK1 (HPRD) [PMID 16192279]; SLC25A34 (HPRD) [PMID 12054535]; SNTA1 (IntAct/HPRD) [PMID 14722086, 16192269]; SNTB1 (IntAct/HPRD) [PMID 16192269, 16192270]; SNTB2 (IntAct/BioGRID/HPRD) [PMID 12054535, 16192269]; SPTLC1 (IntAct/DIP/BioGRID/HPRD) [PMID 18484747, 25170080]; STX12 (IntAct/BioGRID) [PMID 15469992]; TGM2 (BioGRID) [PMID 21988832]; TIAM1 (HPRD) [PMID 16192287]; TOM1L1 (HPRD) [PMID 16192277]; TRIM27 (HPRD) [PMID 12054535]; UGP2 (BioGRID/HPRD) [PMID 12054535]; UTRN (IntAct/DIP/HPRD) [PMID 12054535, 16192269, 25170080].